Organism: Mus musculus (genes given as human orthologs)
Source: Harmonizome dataset Allen Brain Atlas Adult Mouse Brain Tissue Gene Expression Profiles
Set type: tissue
Association: gene-tissue associations by differential expression of gene across tissues
Measurement: gene expression by in situ hybridization

High expression (413):
TERB1, TFEC, GBP3, NPHS1, IGSF6, RAD52, TATDN3, SPMAP2, TMEM258, COMMD2, RYR2, NAA50, BSND, OR7A17, PJA2, NUPR2, C14orf39, LRRN4, INTS7, IQGAP3, PIN1, AMDHD1, CEP57, TSGA13, ROCK2,
CYP17A1, LRRC14B, OTX1, PXK, TRPM1, IGFBP4, UNC93A, GK, KLHL20, USP44, ISG20L2, CSF2RA, ALAS2, LPCAT4, SUSD3, PPID, GKN1, OTOP1, SCFD2, NDFIP2, ZNF471, KCTD21, WDR4, PTK2, USF3,
DOCK3, ADD1, SCN1B, CFAP70, BBS1, CCL21, PYGL, TRIM60, GPR162, KRT34, EID2, CACNB4, CRISP2, MYL4, TRIP6, IKZF3, POF1B, NPTX1, SLC24A2, TLE4, SGTB, H1-6, SLC19A3, ATRIP, PPME1,
DSC1, NCALD, GPR21, PCDHA5, KRT80, C7orf25, CSNK2A1, UBTD1, KLF9, TTC9B, SPIC, CYFIP2, WNT10A, AOPEP, ARID3B, SCGB1A1, PRKAR1B, HS3ST2, BLOC1S1, CENPU, RBM41, ST6GALNAC6, ZDHHC9, PSMC3, MSRB1,
GBP5, RTF2, ARHGAP25, PSMB10, SLC35F3, RELL1, CETN2, ORC1, IDH3A, ATP2B2, H3C15, OR2B11, TNFRSF18, SMAP1, TBR1, THY1, DUT, LOC100129924, DIMT1, SLC38A11, MVD, SPATA31F1, SNRPN, RTN3, DEPDC1B,
SPPL2C, STIM2, GPD2, CPPED1, YEATS4, HARBI1, MICAL1, DAB2, RNF24, TBC1D24, VAMP7, CAB39, C1orf56, CFAP96, CLDND2, ZBTB43, INA, MMP17, FGFR1OP2, MIPOL1, EPHB6, TANC2, KRT1, ZMIZ2, CDIPT,
FBXO9, WDR91, TMEM88, PPP6R1, MLLT3, POLI, CXXC5, PIP5K1A, OCSTAMP, LRP1, TP53INP2, SLC46A2, CYB5R4, SCYL3, SSTR4, MRPL52, SERINC2, CASK, IER5, FANCD2, LDLRAD4, ADAM18, ARC, ROR1, TMEM200A,
SLC41A2, SLC35F4, ANTXRL, ADGRL1, NQO1, ANKRD53, CD164L2, SYT12, INTS15, PPP1R35, ACAP3, IDO2, LIPF, NINJ2, ACTG2, SFTPA1, ZC3H10, POU5F1, CLEC7A, MTPN, GALNT14, ARAP2, HES1, CYB5A, ZNF408,
MANEA, KCNH7, TMEM178A, CDH18, GIT1, DDX19A, IQGAP2, MAP2K4, KHDRBS3, PIK3R5, ITGB3, NRAP, RNF8, SATB2, MTX1, CCKBR, PSME4, CYSLTR2, SLITRK1, B3GALT2, VTI1A, CHMP1A, CCDC33, IGSF21, ZNF416,
UGT2B7, C16orf78, SKIC2, PIP4K2A, KLF11, GAL3ST4, NOTCH1, TMEFF1, MSANTD1, AP4S1, PRKAG1, ANKRD17, GLP2R, RFTN2, CHD1, ZNF382, SLITRK5, LRRC56, TRIM23, TTC7A, MAP1LC3A, ADCK1, INTS13, HECW2, KIF11,
ATF6, LOC100505767, DUSP3, ABCD2, NEK7, PFKP, URI1, RMND5B, MLF2, RAB3D, NME6, PRRC1, ELL2, DKK3, HAGH, ATXN7L3B, NCF4, PURB, CSNK1A1, TMEM42, RTP2, BTBD10, VPS26A, DSTYK, RBM4B,
RTN4RL2, LOC101928761, BZW1, CCDC73, SFMBT1, GARS1, VPS8, LARGE1, AMBP, CGGBP1, FRMD8, PCDHB11, TET1, MORC4, KRIT1, HACE1, MAN1C1, PDCD10, GAPVD1, SPHK2, ME3, PIP5K1C, OR56A3, PRICKLE1, INF2,
JADE3, NT5C, LARP4B, ZFAND1, PLCL2, PRKCB, NIBAN1, SYCE1, SLC8A1, KLK9, OR9Q1, DAZ2, ARL5C, PIERCE1, LIMCH1, JDP2, FOXG1, HTR5A, PGK2, ROCK1, NUP155, GPD1, ANXA9, RMND1, WBP11,
IFT70B, FYRD1, IRF5, FHIP1B, PLXNA2, IKZF5, MED14, PLEKHA2, PPM1L, SYNJ1, STARD3, LAMTOR1, ANKMY1, NMT1, FOXH1, C8orf34, SH3GL3, MRPL53, ISCA1, SEPTIN7, TRMT61A, LAYN, CMKLR1, CHSY3, FBXL3,
TBC1D20, KIAA1217, AP1S2, R3HDM2, CCNE1, KCNT2, PPP3CB, WEE1, NECAB3, SCAI, SETD3, TSPYL1, TESMIN, SLC22A25, CFAP251, BOLL, ZNF367, KLHL41, KCNJ6, ARL8B, GNG12, CWH43, PTPN7, ATXN3, TICAM2,
COL4A4, CCDC166, SDK2, RB1, QTMAN, KIF16B, ERCC1, SPPL3, BACE1, ETV5, BLNK, PIR, SLC26A9, VIPR1, ADCY2, GNA12, TMPRSS15, PRC1, KCNK15, PPP3R1, PDPK1, DHX16, MOB3C, ATP6V1D, PDLIM1,
PAK5, DPH1, H2BC7, GFRA2, ABCB6, RGS12, TET3, KLF10, PI4KA, RALY, GINS1, SLC39A8, CCR8

Low expression (461):
CCRL2, KRTDAP, MFNG, SERPING1, CETN1, SLC44A4, MLC1, PLEK2, ELOF1, HEATR6, LY75, UPK1B, PRPF38B, USP18, HOXB13, TEX47, PLA1A, ZBTB41, METTL21A, SLC26A5, ZNF618, CASS4, SPINT2, LCN9, OR56A4,
SLC17A2, P2RY10, TEX36, CTF1, BPIFA1, TMEM176A, NT5E, OR1I1, FFAR4, ACTR5, P2RY13, CHPT1, RPUSD4, MBOAT1, CYP2E1, WDR38, BEND3, PTH, IQCF1, STAT1, CCDC182, MAVS, ADHFE1, KRT31, FOLR2,
LHX5, PCDHB1, TST, PRUNE2, IL4, ABCG8, MEFV, MAP3K20, SCARB1, NDNF, PAPPA, MOGAT1, SNX4, GNA13, POU2AF3, GUCA2A, CLHC1, SCGB3A1, KDF1, MYL9, C2, TMEM253, DPPA4, PELO, RAB39A,
C16orf54, TRIP4, PELI2, VAT1L, SLC16A9, KCTD15, DECR1, ZNF627, PALB2, DOCK11, RCBTB2, ATF3, AXL, SULT1C3, GJA1, TFPI, CALB2, MYC, G3BP1, ODF1, MAPK3, MBD4, ANKEF1, LCTL, IL27RA,
PLEKHF2, TEX11, UBL4B, ARHGAP30, ANXA1, PRRX2, IL17RC, EDDM3B, SERPINF1, LILRB3, TFCP2, SYTL3, ITIH3, OR1S1, CRLF2, CDKAL1, BCAR1, DTNA, ZNF263, COL9A1, VAV1, DNM3, SLC1A7, SLC26A11, N4BP2,
MAGED2, HAP1, HAAO, MSX1, ENO4, STAT4, PGBDF, SMAD6, EPAS1, CCDC106, DNAAF2, CD93, EFR3B, C5AR2, CTRC, MRC1, NOX1, ELMOD2, SLC9B1, ITGB5, DSCC1, CREB3L1, SPP1, BBS2, PROKR2,
SPEM2, RING1, EFEMP2, OR1J1, PDGFD, DNAJC11, SP1, LATS1, BTG1, BEX3, TAPBP, LSM3, RFX3, MGP, UAP1L1, TNS2, EGFLAM, DOK7, MSL1, MASP2, CLDN4, FAM193A, CYP3A7, CAMK2D, RHOC,
GATA2, TMEM181, CAVIN4, SERPINE2, CP, FGF17, SOX17, HORMAD1, SLC18A2, IZUMO3, GPX7, SLC34A3, CYP1B1, TSPO, UBE2T, ITGA2, SPARC, EEF1AKMT2, APOC4, SRCAP, PDPN, MTERF3, DNAJB13, CLU, SPTSSB,
CDHR1, AKR1B10, CCNE2, SLC25A30, COLEC11, PNMA8B, NAA80, GPR179, ADAM28, UMOD, C1QL2, PLA2R1, ZFP36L2, KRT36, GATA3, ZSWIM2, SARDH, TEX35, CDH5, STAT3, TNIP3, IKZF1, LYZ, NLRP2, MAGT1,
PRSS37, LY6G5B, AXIN1, ENOX2, CAV1, CLDN12, TNNI3K, ACADSB, KRT26, TMEM106C, ANKDD1B, CLRN3, BGN, AQP4, BAIAP2L1, ISL1, RBM34, VEGFB, CHTF18, GET1, LRIG1, PRSS42P, SMPD2, TAFA5, LMOD2,
TMEM79, SMO, A2M, NGB, GPR37L1, LETMD1, SLC5A2, PADI4, NDRG2, FHL1, NOTCH2, ZNF521, ADGRG7, MAP7D3, IL13RA1, ATP1B2, PCSK4, ZKSCAN5, DIS3, JUNB, SLC10A7, ECEL1, INAVA, CYP2C18, ARL10,
ZNF384, DPP6, PANK4, REC8, SLC9B2, ZNF726, TRIM55, VCP, CAPZA1, WDR6, STYXL1, RRAGA, MYLK, PTGER1, NFKBID, DDR2, MTM1, PPP2R5D, UTS2B, PLXNB2, PLA2G10, CMTM8, RERE, GUCY2F, ECE2,
TMEM35A, MMP9, MIA2, HOXB6, TMCO5A, PEBP4, GRAP2, GPSM1, PPP4C, TXNRD2, TIGD4, GPR45, FABP12, UNG, PDIA6, SLC7A11, APPL2, LCN10, UTF1, OR4N5, IDUA, KCNE4, LPAR6, GALNT17, UBL4A,
ISG20, MNMIP1, LUC7L2, C5orf47, ZSCAN10, GGACT, C4orf51, VPREB3, SLC17A6, PEG10, EBF3, KDM4D, G6PD, CD53, MFSD6L, LHFPL3, SLC34A1, CES5A, C16orf95, CIMAP1C, PDE6B, SLC29A4, IFI35, IL10RA, ECM2,
CAPN9, PRSS45P, SMTN, COL9A3, ANTKMT, SLC2A5, AK8, EPCIP, CHD7, ZBTB7B, ANKRD6, ARL4C, DPYSL5, CRYGD, BAIAP3, FBXO36, ERAS, CYP20A1, SLC23A3, GSAP, BTBD16, VSIG1, CCDC77, TMEM266, C8orf74,
OR51B6, RADIL, FGD5, RIT2, FLYWCH2, SLC51A, TAOK2, TUBGCP3, ANO6, TYRP1, OSTC, DNAJC19, VEGFD, LILRB4, CREBZF, LMO2, PDIK1L, TMEM252, AMACR, SLC6A12, SHROOM4, POLD2, ETNPPL, RPS10, PTRHD1,
SPATA22, FCGRT, APOBEC3B, ENAH, TIMP2, NRP2, POLK, ATP1A2, HTR2C, EMC6, SUV39H2, CAVIN1, SGMS1, TM2D3, EPYC, PTS, MYH14, SFT2D2, PRXL2B, TTC24, HPCAL1, NOC3L, UBALD1, TNFRSF13C, BLMH,
PEAR1, GNG7, ELMO1, SOD3, CD48, RAB3GAP2, PROM2, POLE2, SIK3, OR51E1, CATSPER3, PDGFRB, PRDM9, FBLN1, CEP41, PPEF2, BTD, LGALS3BP, CDC7, RSAD2, SLC12A3, EFEMP1, RBM47, RNASET2, COX16,
MAP3K4, SNRNP25, INSL5, FREY1, OR1L8, MTNAP1, SPACA1, FAM227B, DCTD, MTHFD2, TRAF5

Set: Primary somatosensory area, unassigned, layer 6b
